Compound: AC1LEORR
Species: Homo sapiens
Database: DSigDB
Evidence: ChEMBL activity

Targets (4):
- OPRK1 (opioid receptor kappa 1): IC50 7840.0 nM
- NFE2L2 (NFE2 like bZIP transcription factor 2): Potency 11582.1 nM
- KDM4A (lysine demethylase 4A): Potency 56234.1 nM
- BAZ2B (bromodomain adjacent to zinc finger domain 2B): Potency 25118.9 nM
